FIP1L1 (Homo sapiens): relations recorded in MSigDB transcription factor motif sets

FIP1L1 has its expression controlled by AR; FOXO4; HNF1A; LHX3; NKX2-1; PAX6; TCF3; VSX1.